# GTEx Muscle 20-29 vs 50-59

Organism: Homo sapiens
Source: Enrichr library GTEx Aging Signatures 2021
Set type: genes differentially expressed between older and younger samples
Resource: https://gtexportal.org/

Up-regulated or higher (250):
ABCB1, ACTA2-AS1, ACTC1, ADAM12, ADAMTS16, ADAMTSL2, ADCY8, ADGRB2, ADRB1, ALDH3A1, ALX4, AMY2A, ANKRD26P3, ANO3, APLN, AREG, ARHGAP36, ASB18, ASXL3, B4GALNT3, BCAP31P1, BDNF, BEX2, BRINP1, BTNL8,
C10orf67, C2, C6, CAPN8, CASP12, CATSPERT, CCDC28A-AS1, CCDC63, CCL13, CCR3, CDH2, CDKN2A, CELA3A, CELA3B, CERKL, CHAD, CLPS, COL11A1, COL19A1, COL22A1, COMP, CP, CPA2, CRISPLD1, CUX2,
CYP11B1, CYP26B1, CYS1, DCAF12L2, DMBT1, DNAH11, DNAJC5B, DUXAP8, EDA2R, EGR2, ELAVL2, EXOC3L4, FAM135B, FAM153CP, FAM184B, FAM225A, FAM225B, FAM238C, FAM90A1, FCER2, FEZF1-AS1, FMO1, FRMD1, GABRA4, GALNTL6,
GCNT2, GDA, GDF15, GDF6, GDNF, GP2, GPR27, GPR37, GRIA2, HCN1, HMGA2, HSD52, HYAL4, IGSF1, IL1RAPL1, IL31RA, IRX4, IRX6, KCNJ16, KCNJ3, KLRK1-AS1, KRT80, KRTAP19-3, KY, LCN12,
LCN8, LEFTY2, LEP, LINC00589, LINC00632, LINC01152, LINC01451, LINC01460, LINC01479, LINC01485, LINC01497, LINC01695, LINC02080, LINC02097, LINC02110, LINC02232, LINC02254, LINC02384, LINC02408, LINC02502, LINC02875, LMO3, LNCTAM34A, LOC100129573, LOC100289473,
LOC100507403, LOC101928988, LOC101929494, LOC105369980, LOC105370906, LOC105374811, LOC441204, LOC646112, LRP1B, LRRC4C, LRRTM3, LTK, LUM, MAFTRR, MED12L, MINAR1, MIR133A1HG, MIR34AHG, MKX, MS4A8, MUC7, MYH8, MYMK, MYO16, MYO3A,
NGFR, NHLH2, NOTUM, NPNT, NPSR1-AS1, NUP62CL, NUPR2, NWD1, NYAP2, OCA2, OSTN, PCDH10, PCDH20, PCDHGB3, PCLO, PGCKA1, PHF21B, PHOSPHO1, PNLIP, PNLIPRP2, PNMA5, PRG4, PRKCZ, PRL, PRPH,
PRR32, PRSS1, PRSS2, PRSS46P, PRUNE2, PSD2, PTCHD4, PTGIR, PTPRF, PURPL, PWRN1, PYHIN1, RAD51AP2, RADX, RALYL, RBM11, REG1A, RHBDL1, RHOXF1-AS1, RORB, RPL21P5, RPSAP44, SAA1, SAA2, SAA4,
SACK1B, SCAT8, SCIN, SCML4, SCN5A, SCUBE3, SEMA3D, SFRP2, SHC4, SIM1, SKAP2, SLC1A7, SLC25A2, SLC47A2, SLC6A10P, SLC7A11-AS1, SNAP91, SOX3, SP5, SPATA18, SPINK1, SPOCD1, SPOCK3, SULT1C2, SYCN,
TAL2, TDH-AS1, TDO2, TEKT3, TM4SF19, TM4SF19-AS1, TMEM119, TNC, TNMD, TPPP3, TRAM1L1, TTC4P1, UHRF1, UMODL1, UNC13C, UNC5B-AS1, USP6, VAT1L, VWA3B, VWC2, VWC2L, WNT10B, WNT8B, XDH, ZNF208

Down-regulated or lower (250):
H2AC18, H2AC21, MRLN, BOLA2, PSMC1P4, KIF25, SYN2, ZNF747-DT, TSPAN5, H2AC19, FRMD3, RPL27P5, SRXN1, DLGAP2-AS1, MSC-AS1, SGO1-AS1, FOXJ1, GLRX, FOXN4, H1-4, TPM1, LOC100507384, LOC284379, LINC00520, RHOD,
CLIC6, HOXC11, MCEMP1, MYH2, CPVL, RHOU, KLK3, MAPK6-DT, TRPA1, KLF4P1, SLC25A18, H2BC6, BHMT2, CYP4B1, CEACAM4, CD177, SERPINA3, H2BC7, NTSR2, SLC6A20, LITATS1, RPL9P18, ANKRD33B, NFE2, TATDN1P1,
GAS2L2, DCXR-DT, MAP3K9-DT, H3C6, GLULP1, AKR1C1, DAAM2, LIPG, KBTBD11-OT1, PSMC6P2, SNX5P1, LINC01554, H2BC8, LCE2B, LRRC3B-AS1, RELT, SOD2, MYH1, PPP1R13B-DT, LINC00557, MYBPC2, PRRT1B, MMP3, CHP2, NPR3,
IL1R2, SACK1C, LINC01235, MT1M, CNGB1, XKR6, LOC101929710, H2AC8, LOC101927354, H1-2, CNTF, CASC2, DMRT2, PAGE4, EDN3, LINC00545, FABP7, ZNF845, LRRC10, EIF4EBP1, RIIAD1, RAD21-AS1, CFAP95, ECEL1, PGLYRP1,
S100A12, GLULP4, TMEM233, DHRS7C, NAV2-AS2, IL13, UCP3, MYL3, SMIM2-IT1, GAU1, FIGLA, CCNE1, RPL7P6, RPS14P1, LOC100129066, LPIN1, IGFN1, LGI3, ZNF816, FLVCR2-AS1, NEU4, SH2D1B, SOCS2-AS1, SHISAL2A, SSTR2,
TMC1, EML6, RPL27P10, GTSE1-DT, FKBP5, RXFP2, MYLK4, RPL7AP24, OR7E29P, CYP27C1, FAM171A1, FADS1, IL33R, FCGR1BP, PDZK1IP1, SYT3, PAQR9-AS1, MTFP1, WFDC21P, MT1A, FLT3, MT1B, SCML2, HPDL, SLC22A3,
LINC00862, SNX25P1, CGA, UBALD2, HOXA11-AS, CENPV, SCNN1G, KBTBD8, OR7E46P, AOX1, RPL22P18, PDE6A, RPA4, RPL14P6, MAP1LC3C, LDHA, RN7SL251P, RNASE2, LINC00968, ACP3, ENO3, HBE1, EIF4A1P2, DDIT4L, ACACB,
BLM, ALOX15B, RPS4XP5, SLC16A3, LINC02610, FZD9, KRT85, OSBPL3, ECE2, PADI4, CMTM5, RAB5IF, ZNRF3-AS1, TGM7, OPRD1, CLEC4F, TUBA1C, HK2, MYL1, RNU6-4P, SERPINA5, QRFP, BSG-AS1, C2CD4A, CYP4F22,
SLC38A1, COL6A6, ACTN3, S100A9, WTAPP1, KBTBD11, TLCD3B, KRT33B, MT1H, FOXA3, ARMC12, FCN3, RPL12P8, MYORG, SIX2, LINC02160, GLUL, AKR1C2, DPRX, H2BC11, RN7SL505P, NXNL1, SMIM2-AS1, GAL3ST2, MYH4,
FRMPD1, LOC100506405, RPSAP45, HES6, LINC01954, CLEC2L, SH2D6, LINC01843, MBNL1-AS1, CCK, LOC101928731, RNF157, LINC01134, HMOX1, SYNGR3, CISH, DAGLA, GBE1, MT2A, LINC00548, METTL21EP, PIERCE2, PAX8-AS1, POU3F2, VN1R103P
